abnormal cerebellum vermis lobule III morphology
Mus musculus, Mouse Genome Informatics, Mammalian Phenotype annotations of single-gene genotypes

any structural anomaly of the lobule found just caudal to lobule II

Identifier: MP:0009990
Synonyms: abnormal central lobule morphology posterior part
Parent terms: is a abnormal cerebellum anterior vermis morphology; is a abnormal cerebellum vermis lobule morphology

Genes whose perturbation gives this phenotype (3):
- Gabrb3 (GABRB3, gamma-aminobutyric acid type A receptor subunit beta 3): Gabrb3<tm1Geh>/Gabrb3<tm1Geh> PMID:17983671
- Mid1 (midline 1): Mid1<tm1Mero>/Y PMID:20181585
- Zic3 (zinc finger protein of the cerebellum 3): Zic3<Bn>/0 PMID:15450095
